Organism: Homo sapiens
Source: ChEA3 tissue library, ovary
Content: genes co-expressed with the factor in samples of this tissue

Co-expressed genes (300):
WFDC10A, OR14A2, AK6P2, NEXMIF, DCX, CT47B1, NWD2, USP17L2, DSG4, PGM5, CCR5, SORCS3, TTC23L, ADGRE4P, CASP5, OR13G1, OR4K1, ZFHX4, CLCA4, UNC13C, HERC2P4, PPFIA2, IL17A, NBPF9, DAO,
OTOA, ADGRV1, RXFP2, RP11-656G20.1, CATSPER2P1, PARGP1, PRSS3P2, KCNU1, AL031601.5, MUC12, MMP27, KRTAP26-1, SMG1P6, ITPRID1, KLHL1, TRGJ1, TRGJ2, BMS1P8, ROBO2, RP11-213G2.3, ATP13A4, MTND1P15, GYPE, RP11-707M1.1, INTS4P2,
COL24A1, SLC26A5, NPIPB8, POLR2KP2, AC027612.3, RGPD8, OVCH1, KRTAP20-3, PLCZ1, NBPF10, SPATA31D3, DEFB115, SSU72L3, UBE2Q2P1, PLPPR1, TRPC7, PDE6C, OR6C3, CMA1, OR4F4, FRMPD2B, OR2W1, IFNA4, KRTAP21-2, NPY6RP,
REXO1L6P, OR52J3, UBTFL5, RP13-157F18.2, DGAT2L6, POTEH, CYLC1, SPANXN4, OR2T6, OR51G1, LRRC37A2, RIT2, OR4F21, OR4C13, RSPO2, OR52E2, RGPD3, SPDYE7P, STAP1, KHDRBS2, OR4C5, OR10A5, OR4X1, RP11-403I13.4, SLC9C1,
DEFB108A, DEFB121, RP11-440D17.1, OR2H1, FABP9, PKHD1, PPP1R3A, ATP1A4, ENTHD1, LACRT, DLG2, OR4H12P, SPINT4, OR2AK2, IL36B, UOX, OR52I2, MYH8, PGLYRP3, WFDC9, SLC15A5, OR6C4, OR2M5, TG, GABRR3,
RP11-1396O13.14, SPDYE15, LALBA, OR52A5, TARDBPP2, SEMG1, TOPAZ1, OR51D1, CABS1, CTD-3187F8.12, OR6C75, TCP11X3P, DEFB104A, CTD-2132H18.5, PRAMEF10, ERVV-1, TRIM64C, DEFB104B, DEFB109B, OR51A7, TNP1, OR2T2, OR10J3, OR10Z1, OR4F7P,
CCDC196, OR4K8P, OR2T4, OR10H4, OR12D1, OR56B2, KIR3DL1, BMS1P2, DNTT, ELSPBP1, KCNK18, PRAMEF33, OR6K4P, KRTAP25-1, CCDC175, ADAM7, TSBP1, OR2M2, GPR139, RP11-481N16.1, PTPN20CP, GLT6D1, ADAD1, ANKRD30B, OR4C10P,
OR4F17, OR2M4, ZNF962P, UBTFL7, OR1L4, SMG1P1, PRAMEF4, OR10J1, OR4C3, CCNYL3, OR56B1, OR4M1, PPIAL4F, TRGJP2, FAM106C, RP11-119D9.4, AC104389.32, OR1L1, PPIAL4E, OR8B12, TPTE2P3, SMG1P4, RP11-294C11.8, IFNA10, DEFB106B,
CPO, KIR3DL2, GOLGA8F, IGKV1OR1-1, NF1P2, BPIFB6, OR4K11P, RP11-652G5.2, RP11-163O19.10, TRIM53CP, OR56A5, OR52B2, LRRC53, RHAG, IL22, TMPRSS11F, RP11-294C11.1, LRRC72, SPATA16, OR4B1, ZC2HC1B, UGT2B28, AMBN, OR8A1, SPANXN3,
GPRC6A, OR6K6, BPIFC, RP11-404J24.1, FRMD7, DAZL, OR2L5, CXorf51B, OR52D1, NF1P1, IL9, DDX4, OR2T33, NBPF11, ACCSL, DEFB108B, AWAT1, OR2M3, AC125634.1, PRAMEF6, BMS1P3, RFX6, CH17-264B6.4, TAS2R9, LGALS16,
GSTA7P, OR10J4, OR51B6, MORC1, OR2T1, UGT2B25P, OR4A47, PLSCR5, CUBNP1, WDR64, OR4K15, DNASE2B, OR4Q3, RP11-754I20.3, MTCO3P23, OR4X2, UGT2B24P, DEFB109A, SLFN14, SPMIP7, TCP11X1, GSTA6P, KIR3DP1, SI, CFAP141,
OR52B4, CH17-13I23.1, TPTE2, SEMG2, SPDYE22P, RP11-313I2.10, SPZ1, OR5H1, DEFB107B, OR4F3, RP11-294C11.7, OVOS2P, OR51T1, OR2L2, OR4N2, ZNF705CP, RP11-294C11.11, GSTA12P, PRAMEF31P, OR2M1P, NOX3, BCLAF1P2, CSMD3, POTEB, OR10K2

Transcription factor: RFX4 (regulatory factor X4)
